Organism: Schizosaccharomyces pombe
Source: PomBase single-locus phenotype annotations

Genes whose perturbation gives this phenotype (3):
- cdc16 (two-component GAP Cdc16): cdc16-116 (amino_acid_mutation, Not assayed or wild type, microscopy) PMID:19736319
- top3 (DNA topoisomerase III): top3delta (deletion, microscopy) PMID:10497270
- cka1 (serine/threonine protein kinase Cka1): cka1-372 (amino_acid_mutation, Not assayed or wild type, microscopy) PMID:30635402

Further genes annotated to more specific terms (5):
cdc2, cdc31, cut12, cut2, pol1

Phenotype: inviable septated mononucleate vegetative cell
A cell phenotype in which a cell is inviable, and contains one nucleus and one or more septa. The nucleus is not in the normal location.
Identifier: FYPO:0002000
Synonyms: inviable septated mononucleate cell; inviable septated mononucleate cell during vegetative growth; inviable septated mononucleate vegetative cell with mislocalized nucleus; lethal; septated mononucleate vegetative cell
Parent terms: is a inviable mononucleate vegetative cell; is a septated mononucleate vegetative cell with mislocalized nucleus and anucleate compartment
Child terms with annotated genes: inviable after spore germination, single or double cell division, arrest with septated mononucleate cell (2); inviable elongated septated mononucleate vegetative cell (3)
